Disease: Bryant-Li-Bhoj neurodevelopmental syndrome 2
Species: Mus musculus
Database: Alliance of Genome Resources disease annotations
Description: A Bryant-Li-Bhoj neurodevelopmental syndrome that is characterized predominantly by moderate to severe global developmental delay with impaired intellectual development, poor or absent speech, and delayed motor milestones nd that has material basis in heterozygous mutation in the H3F3B gene on chromosome 17q25.
Identifier: DOID:0051012
Synonyms: BRYLIB2
Parent terms: is a Bryant-Li-Bhoj neurodevelopmental syndrome
Evidence codes: IEA electronic annotation

Associated genes (1):
- H3f3b (H3.3 histone B): implicated via orthology, IEA based on H3-3B (Hsa)
